# ARGLU1

Organism: Homo sapiens
Source: Harmonizome dataset Pathway Commons Protein-Protein Interactions
Set type: interacting protein
Association: protein-protein associations from low-throughput or high-throughput protein-protein interaction data
Measurement: association by data aggregation

arginine and glutamate rich 1.  (NCBI Entrez Gene Database, 55082)

Genes (508):
ABCF1, ABCF3, ACTB, ACTL6A, ACTR1A, ACTR2, ADNP, AFG2A, AHNAK, AKAP8, ANAPC1, ANAPC2, ANAPC7, ANLN, ANXA11, ANXA7, AP1B1, APP, ARCN1, ARFIP1, ARHGEF1, ARHGEF2, ARID1A, AURKB, BAZ1A,
BCAS2, BCLAF1, BID, BRD2, BRD4, BRD7, BRD8, BTAF1, BUB1, BUB1B, BUB3, BZW1, CAPG, CAPZA1, CARD10, CCNB1, CCT2, CCT3, CCT4, CCT5, CCT6A, CCT7, CCT8, CDC16, CDC20,
CDC23, CDC27, CDC5L, CDC73, CDK2, CDK9, CDKN2AIP, CHD1L, CHD8, CHEK1, CHERP, CKAP5, CLASP1, CLINT1, CNOT1, CNOT10, CNOT12, CNOT3, COPA, COPB1, COPB2, COPG1, COPG2, COPS5, CPSF2,
CPSF3, CPSF7, CSE1L, CSTF3, CTNNA1, CTNND1, CUL1, CWC15, DCTN2, DDB1, DDX17, DDX19A, DDX19B, DDX39A, DDX39B, DDX3X, DDX41, DDX42, DDX47, DDX5, DDX6, DEPDC7, DIAPH1, DIDO1, DMAP1,
DNAJA1, DNM1L, DNM2, DOCK5, DOCK8, DRG1, DSP, DTYMK, DYNC1H1, DYNC1LI1, DYNC1LI2, ECT2, EDC4, EED, EEF1A1, EFTUD2, EHD1, EHD4, EHMT1, EIF2B4, EIF2D, EIF2S3, EIF3B, EIF3G, EIF3I,
EIF4A1, EIF4A2, EIF4A3, EIF4G2, EIF5B, ELAVL1, ELF2, ELP1, ENAH, EPB41L3, EPPK1, EPS8L2, ERAL1, ERCC1, ERCC6L, ETF1, ETV6, EWSR1, EXOC2, EXOC4, EXOC5, EXOC7, EXOSC10, FAF1, FANCD2,
FANCI, FASN, FEN1, FERMT1, FHOD1, FUS, GAPDH, GATAD2A, GCN1, GEMIN4, GEMIN6, GMPS, GNAS, GNB3, GOLGB1, GPS2, GSDME, GTF2I, GTF3C2, GTF3C5, GTPBP1, GULP1, HAUS7, HBS1L, HDAC1,
HDAC2, HDLBP, HELLS, HIC2, HIP1R, HIRA, HLTF, HNRNPA2B1, HNRNPC, HNRNPF, HNRNPH1, HNRNPK, HNRNPM, HNRNPU, HSP90AA1, HSP90AB1, HSP90B1, HSPA12A, HSPA5, HSPA6, HSPA8, HSPB1, HSPD1, HUWE1, IKBKG,
ILF2, INTS1, INTS3, INTS6, INTS8, IPO5, IPO7, IPO9, IQGAP1, ITPK1, KANSL1, KDM1A, KHDRBS1, KIF11, KIF21A, KIF2C, KIF4A, KNL1, KPNA2, KPNB1, LAS1L, LENG9, LIMS1, LMNA, LMO7,
LRRC1, LRRC40, LRWD1, MACF1, MAD1L1, MAGEE2, MAP2K4, MAP2K7, MAP7, MARK2, MATR3, MDN1, MED12, MED12L, MED16, MED4, MELK, MPP2, MRE11, MSH2, MSH6, MTA2, MTA3, MTREX, MVP,
MYBBP1A, MYH9, MYO15B, NACC1, NAT10, NBN, NCAPD2, NCAPH, NCOR1, NDC80, NELFB, NF1, NFKB2, NIBAN2, NIPBL, NONO, NPM1, NRG1, NSF, NSUN5, NUDC, NUDT21, NUF2, NUP107, NUP155,
NUP93, ORC2, ORC3, OXSR1, PAK4, PARP1, PARVA, PARVB, PCBP1, PCBP2, PCNT, PDLIM7, PELO, PFKM, PFKP, PHGDH, PICALM, PKN2, PLEC, PLK1, PLRG1, PNN, POLD1, POLR1C, POLR3D,
POLR3E, PPFIA1, PPM1D, PPP1CA, PPP2R1A, PRCC, PRKDC, PRMT5, PRP4K, PRPF19, PRPF3, PRPF6, PRPF8, PSMC1, PSMC2, PSMC3, PSMC4, PSMC5, PSMC6, PSMD1, PSMD11, PSMD12, PSMD13, PSMD2, PSMD3,
PSTPIP2, PTBP1, PTBP2, PTBP3, PUM1, RACGAP1, RAD18, RAD50, RALY, RANBP2, RANGAP1, RAVER1, RBBP4, RBBP5, RBBP7, RBM17, RBM39, RBM4, RBM45, RBM7, RBMX, RCOR1, RFC2, RFC3, RFC4,
RFC5, RFX1, RFX5, RIF1, RNF130, RNF17, RNF32-DT, ROCK2, RPL13, RPL22, RPL24, RPL31, RPLP0, RPS13, RPS6KA4, RPS6KB2, RTCB, RUVBL1, RUVBL2, RXRB, SART1, SCAF8, SCRIB, SCYL2, SEC23A,
SEC24C, SEH1L, SENP3, SEPTIN9, SETX, SF3A1, SF3A2, SF3A3, SF3B1, SF3B2, SF3B3, SFI1, SFPQ, SHC1, SHROOM3, SIN3A, SMARCA5, SMARCAD1, SMARCB1, SMARCC1, SMARCC2, SMARCD1, SMARCE1, SMC1A, SMC2,
SMC3, SMC4, SMCHD1, SMN2, SNAPC4, SNRNP200, SNRNP40, SNRNP70, SNRPA, SNRPA1, SNRPD1, SNRPD3, SNRPE, SNW1, SNX12, SNX2, SPEN, SPTAN1, SPTBN1, SREK1, SRP54, SRP68, SRP72, SRPK1, SRPK2,
SRRM1, SRSF1, SRSF4, SRSF7, SSUH2, STAB1, STAG2, STAT3, STK24, SUGT1, SUMO1, SUPT16H, SYMPK, TAF15, TAF5L, TANC2, TARDBP, TBL1XR1, TCP1, THAP1, THRAP3, TIAL1, TLN1, TLN2, TMOD3,
TMPO, TNFAIP2, TNPO1, TPR, TPX2, TRAP1, TRIM21, TRIM28, TRIP13, TRMT1L, TRRAP, TRUB1, TSG101, TUBA1C, TUBA4A, TUBB, TUBB4B, TUBG1, TUBGCP2, TUBGCP3, TUBGCP4, TWF1, U2AF1, U2AF2, U2SURP,
UBA5, UBC, UBE2M, UBE2N, UBE2S, UBL4A, UBN1, UCHL5, UMPS, UNC45A, UPF1, UPF2, USO1, USP10, USP24, USP39, VIM, VPS33A, VPS33B, VPS36, VPS51, WDR18, WDR33, WRNIP1, XPO5,
XRN2, YEATS4, YLPM1, YWHAE, ZBTB7C, ZC3HC1, ZCCHC10, ZNF638

Link: http://www.ncbi.nlm.nih.gov/gene/55082
